# MP_DECREASED_SPINAL_CORD_SIZE

Organism: Mus musculus
Source: MSigDB 2026.2.Mm, Mammalian Phenotype Ontology

smaller appearance of the spinal cord

Members (13):
Lama2, Vit, Slc25a46, Ntf3, Ptk7, Zfp24, Shh, Hgs, Cacna2d2, Clp1, Vps54, Afg3l2, Runx3

Exact source: MP:0000956
